microRNA set: GO0071813 lipoprotein particle binding
Species: Homo sapiens
Database: miEAA, miRWalk GO mature

microRNAs (5):
hsa-miR-34c-5p, hsa-miR-335-5p, hsa-miR-1-3p, hsa-miR-155-5p, hsa-miR-26b-5p
